# increased interkinetochore distance before mitotic anaphase

Organism: Schizosaccharomyces pombe
Source: PomBase single-locus phenotype annotations

A physical cellular phenotype observed in the vegetative growth phase of the life cycle in which the distance between sister kinetochores is greater than normal before the onset of mitotic anaphase.

Genes whose perturbation gives this phenotype (3):
- dis1 (TOG/XMAP215 microtubule plus end tracking polymerase Dis1): dis1- (unknown, Not assayed or wild type, microscopy) PMID:9802907
- mis6 (centromere connector protein mis6): mis6-302 (amino_acid_mutation, Not assayed or wild type, microscopy) PMID:9230309
- nsk1 (Clp1-interacting, microtubule plus-end binding Nsk1): nsk1delta (deletion, microscopy) PMID:22065639

Identifier: FYPO:0002639
Synonyms: increased interkinetochore distance before anaphase onset; increased interkinetochore distance before mitotic anaphase during vegetative growth; increased sister kinetochore distance before mitotic anaphase
Parent terms: is a abnormal subcellular component during vegetative growth
